# 4-8 cell stage conceptus

Organism: Mus musculus
Source: Alliance of Genome Resources curated wild-type expression
Aspect: anatomical structure
Further genes annotated only to more specific terms: 1427

Genes expressed here (103):
- 9130008F23Rik (RIKEN cDNA 9130008F23 gene): (TS03, RT-PCR) PMID:27869233
- Actl6a (actin-like 6A): (TS03, RT-PCR) PMID:27869233
- Akt1 (Akt serine/threonine kinase 1): (TS03, RT-PCR) PMID:24209762
- Ankrd7 (ankyrin repeat domain 7): (TS03, RT-PCR) PMID:27869233
- Arhgdig (Rho GDP dissociation inhibitor gamma): (TS03, RT-PCR) PMID:27869233
- Asf1b (anti-silencing function 1B histone chaperone): (TS03, RT-PCR) PMID:27869233
- Bcor (BCL6 interacting corepressor): (TS03, RT-PCR) PMID:27869233
- Cbx3 (chromobox 3): (TS03, RT-PCR) PMID:11762190
- Ccdc24 (coiled-coil domain containing 24): (TS03, RT-PCR) PMID:27869233
- Cmtm3 (CKLF-like MARVEL transmembrane domain containing 3): (TS03, RT-PCR) PMID:27869233
- Cnih1 (cornichon family AMPA receptor auxiliary protein 1): (TS03, northern) PMID:10022955
- Coprs (coordinator of PRMT5, differentiation stimulator): (TS03, RT-PCR) PMID:27869233
- Crxos (cone-rod homeobox, opposite strand): (TS03, RT-PCR) PMID:27869233
- Ctnnb1 (catenin beta 1): (TS03, RT-PCR) PMID:18351675
- Daam1 (dishevelled associated activator of morphogenesis 1): (TS03, RT-PCR) PMID:18351675
- Dck (deoxycytidine kinase): (TS03, RT-PCR) PMID:27869233
- Dvl1 (dishevelled segment polarity protein 1): (TS03, RT-PCR) PMID:18351675
- Dvl2 (dishevelled segment polarity protein 2): (TS03, RT-PCR) PMID:18351675
- Dvl3 (dishevelled segment polarity protein 3): (TS03, RT-PCR) PMID:18351675
- Fbll1 (fibrillarin-like 1): (TS03, RT-PCR) PMID:27869233
- Fzd1 (frizzled class receptor 1): (TS03, RT-PCR) PMID:18351675
- Fzd3 (frizzled class receptor 3): (TS03, RT-PCR) PMID:18351675
- Fzd4 (frizzled class receptor 4): (TS03, RT-PCR) PMID:18351675
- Fzd5 (frizzled class receptor 5): (TS03, RT-PCR) PMID:18351675
- Fzd6 (frizzled class receptor 6): (TS03, RT-PCR) PMID:18351675
- Fzd7 (frizzled class receptor 7): (TS03, RT-PCR) PMID:18351675
- Fzd8 (frizzled class receptor 8): (TS03, RT-PCR) PMID:18351675
- Fzd9 (frizzled class receptor 9): (TS03, RT-PCR) PMID:18351675
- Gabpa (GA repeat binding protein, alpha): (TS03, RT-PCR) PMID:27869233
- Gsk3b (glycogen synthase kinase 3 beta): (TS03, RT-PCR) PMID:24209762
- Hcfc1 (host cell factor C1): (TS03, RT-PCR) PMID:27869233
- Hs3st6 (heparan sulfate (glucosamine) 3-O-sulfotransferase 6): (TS03, RT-PCR) PMID:27869233
- Itgae (integrin alpha E, epithelial-associated): (TS03, RT-PCR) PMID:27869233
- Khdc1a (KH domain containing 1A): (TS03, RT-PCR) PMID:20668163; (TS03, western) PMID:20668163
- Khdc1b (KH domain containing 1B): (TS03, RT-PCR) PMID:20668163
- Ldhc (lactate dehydrogenase C): (TS03, immunohistochemistry) PMID:16582413
- Ldlr (low density lipoprotein receptor): (TS03, RT-PCR) PMID:18351675
- Lin28a (lin-28 homolog A): (TS03, RT-PCR) PMID:19022741
- Lpar6 (lysophosphatidic acid receptor 6): (TS03, RT-PCR) PMID:27869233
- Lrp5 (low density lipoprotein receptor-related protein 5): (TS03, RT-PCR) PMID:18351675
- Lrp6 (low density lipoprotein receptor-related protein 6): (TS03, RT-PCR) PMID:18351675
- Matr3 (matrin 3): (TS03, RT-PCR) PMID:27869233
- Med20 (mediator complex subunit 20): (TS03, RT-PCR) PMID:30571656
- Mir125a (microRNA 125a): (TS03, RT-PCR) PMID:18729214
- Mir295 (microRNA 295): (TS03, RT-PCR) PMID:18729214
- Mir721 (microRNA 721): (TS03, RT-PCR) PMID:18729214
- Mirc5: (TS03, RT-PCR) PMID:21844366
- Mt1 (metallothionein 1): (TS03, RT-PCR) PMID:2019319
- Mt2 (metallothionein 2): (TS03, RT-PCR) PMID:2019319
- Mtor (mechanistic target of rapamycin kinase): (TS03, RT-PCR) PMID:24209762; (TS03, immunohistochemistry) PMID:24209762
- Mxi1 (MAX interactor 1, dimerization protein): (TS03, RT-PCR) PMID:27869233
- Nanog (Nanog homeobox): (TS03, RT-PCR) PMID:19022741
- Pabpc1 (poly(A) binding protein, cytoplasmic 1): (TS03, RT-PCR) PMID:9883581
- Pabpc2 (poly(A) binding protein, cytoplasmic 2): (TS03, RT-PCR) PMID:9883581
- Pbrm1 (polybromo 1): (TS03, RT-PCR) PMID:27869233
- Pemt (phosphatidylethanolamine N-methyltransferase): (TS03, RT-PCR) PMID:27869233
- Phf6 (PHD finger protein 6): (TS03, RT-PCR) PMID:27869233
- Pla2g4c (phospholipase A2, group IVC (cytosolic, calcium-independent)): (TS03, western) PMID:15950603
- Pnldc1 (poly(A)-specific ribonuclease (PARN)-like domain containing 1): (TS03, RT-PCR) PMID:27869233
- Pou5f1 (POU domain, class 5, transcription factor 1): (TS03, RT-PCR) PMID:19022741; (TS03, RT-PCR) PMID:24315442
- Ppia (peptidylprolyl isomerase A): (TS03, RT-PCR) PMID:20644252
- Pprc1 (peroxisome proliferative activated receptor, gamma, coactivator-related 1): (TS03, RT-PCR) PMID:22411706
- Prkaa1 (protein kinase, AMP-activated, alpha 1 catalytic subunit): (TS03, RT-PCR) PMID:24209762
- Rtn4 (reticulon 4): (TS03, RT-PCR) PMID:27869233
- Sf3b4 (splicing factor 3b, subunit 4): (TS03, RT-PCR) PMID:31900962
- Sirt1 (sirtuin 1): (TS03, RT-PCR) PMID:20644252
- Sirt2 (sirtuin 2): (TS03, RT-PCR) PMID:20644252
- Sirt3 (sirtuin 3): (TS03, RT-PCR) PMID:20644252
- Sirt4 (sirtuin 4): (TS03, RT-PCR) PMID:20644252
- Sirt5 (sirtuin 5): (TS03, RT-PCR) PMID:20644252
- Sirt6 (sirtuin 6): (TS03, RT-PCR) PMID:20644252
- Sirt7 (sirtuin 7): (TS03, RT-PCR) PMID:20644252
- Slc2a1 (solute carrier family 2 (facilitated glucose transporter), member 1): (TS03, RT-PCR) PMID:9688872
- Slc2a2 (solute carrier family 2 (facilitated glucose transporter), member 2): (TS03, immunohistochemistry) PMID:9688872; (TS03, RT-PCR) PMID:9688872
- Slc2a3 (solute carrier family 2 (facilitated glucose transporter), member 3): (TS03, immunohistochemistry) PMID:9688872; (TS03, RT-PCR) PMID:9688872
- Slc35e2 (solute carrier family 35, member E2): (TS03, RT-PCR) PMID:27869233
- Smim14 (small integral membrane protein 14): (TS03, RT-PCR) PMID:27869233
- Sox2 (SRY (sex determining region Y)-box 2): (TS03, RT-PCR) PMID:24209762; (TS03, immunohistochemistry) PMID:24209762
- St8sia6 (ST8 alpha-N-acetyl-neuraminide alpha-2,8-sialyltransferase 6): (TS03, RT-PCR) PMID:27869233
- Stmn3 (stathmin-like 3): (TS03, RT-PCR) PMID:27869233
- Supt6 (SPT6, histone chaperone and transcription elongation factor): (TS03, RT-PCR) PMID:27869233
- Suv39h1 (suppressor of variegation 3-9 1): (TS03, RT-PCR) PMID:27869233
- Tbl1xr1 (Tbl1x/y related 1): (TS03, RT-PCR) PMID:27869233
- Thoc2 (THO complex 2): (TS03, RT-PCR) PMID:24315442
- Thoc5 (THO complex 5): (TS03, RT-PCR) PMID:24315442
- Tsc1 (TSC complex subunit 1): (TS03, RT-PCR) PMID:24209762
- Tsc2 (TSC complex subunit 2): (TS03, RT-PCR) PMID:24209762
- Txnrd3 (thioredoxin reductase 3): (TS03, RT-PCR) PMID:27869233
- Ube2a (ubiquitin-conjugating enzyme E2A): (TS03, RT-PCR) PMID:27869233
- Uspl1 (ubiquitin specific peptidase like 1): (TS03, RT-PCR) PMID:27869233
- Wnt1 (WNT family member 1): (TS03, RT-PCR) PMID:18351675
- Wnt10b (WNT family member 10B): (TS03, RT-PCR) PMID:18351675
- Wnt11 (WNT family member 11): (TS03, RT-PCR) PMID:18351675
- Wnt16 (WNT family member 16): (TS03, RT-PCR) PMID:18351675
- Wnt2 (WNT family member 2): (TS03, RT-PCR) PMID:18351675
- Wnt3 (WNT family member 3): (TS03, RT-PCR) PMID:18351675
- Wnt3a (WNT family member 3A): (TS03, RT-PCR) PMID:18351675
- Wnt4 (WNT family member 4): (TS03, RT-PCR) PMID:18351675
- Wnt7a (WNT family member 7A): (TS03, RT-PCR) PMID:18351675
- Wnt7b (WNT family member 7B): (TS03, RT-PCR) PMID:18351675
- Ybx1 (Y box protein 1): (TS03, RT-PCR) PMID:9883581
- Zbed6 (zinc finger, BED type containing 6): (TS03, RT-PCR) PMID:27869233
- Zfp420 (zinc finger protein 420): (TS03, RT-PCR) PMID:27869233

Identifier: EMAPA:36063
Parent terms: is a early conceptus
Child terms with annotated genes: second polar body (15); 4-8 cell stage embryo (615); 4-cell stage conceptus (1183); 8-cell stage conceptus (1082)
